microRNA set: nucleoside diphosphate phosphorylation
Species: Mus musculus
Database: miEAA, miRPathDB GO Biological process mature

microRNAs (1):
- mmu-miR-2861
